# Iodine Deficiency Syndrome

Organism: Homo sapiens
Source: Harmonizome dataset DisGeNET Gene-Disease Associations
Set type: disease
Association: gene-disease associations curated from genetic association studies
Measurement: genetic association by data aggregation from genome-wide association and other genetic association studies

Genes (22):
APOE, BRAF, DIO1, DIO2, DLL1, FABP7, HIF1A, KDR, MAP1B, MTOR, NKX2-1, NOTCH1, NRCAM, RBPJ, RET, SLC26A4, SLC5A5, TFF3, TG, TNF, TSHR, VEGFA

Link: https://www.disgenet.org/browser/0/1/0/C0342199
